Organism: Homo sapiens
Source: Human Phenotype Ontology gene annotations

Genes with this phenotype in their diseases (15):
- CDCA7 (cell division cycle associated 7): immunodeficiency-centromeric instability-facial anomalies syndrome 3 (OMIM:616910)
- HSPG2 (heparan sulfate proteoglycan 2): Dyssegmental dysplasia, Silverman-Handmaker type (ORPHA:1865, occasional)
- TBX15 (T-box transcription factor 15): pelviscapular dysplasia (OMIM:260660)
- TRIP11 (thyroid hormone receptor interactor 11): achondrogenesis type IA (OMIM:200600)
- COL11A2 (collagen type XI alpha 2 chain): fibrochondrogenesis 2 (OMIM:614524, 2/2)
- IFT43 (intraflagellar transport 43): short-rib thoracic dysplasia 18 with polydactyly (OMIM:617866, 1/2)
- OBSL1 (obscurin like cytoskeletal adaptor 1): 3M syndrome (ORPHA:2616, very frequent)
- FGFR2 (fibroblast growth factor receptor 2): FGFR2-related bent bone dysplasia (ORPHA:313855, very frequent)
- CUL7 (cullin 7): 3M syndrome (ORPHA:2616, very frequent)
- PAM16 (presequence translocase associated motor 16): autosomal recessive spondylometaphyseal dysplasia, Megarbane type (OMIM:613320)
- CCDC8 (coiled-coil domain containing 8 subunit of 3M complex): 3M syndrome (ORPHA:2616, very frequent)
- COL11A1 (collagen type XI alpha 1 chain): fibrochondrogenesis 1 (OMIM:228520)
- KAT6B (lysine acetyltransferase 6B): Genitopatellar syndrome (ORPHA:85201, very frequent); genitopatellar syndrome (OMIM:606170)
- COL2A1 (collagen type II alpha 1 chain): Torrance type platyspondylic dysplasia (OMIM:151210)
- INPPL1 (inositol polyphosphate phosphatase like 1): opsismodysplasia (OMIM:258480); Opsismodysplasia (ORPHA:2746, very frequent)

Further genes annotated to more specific terms (1):
ABCC9

Phenotype: Hypoplastic ischia
Underdevelopment of the ischium, which forms the lower and back part of the hip bone.
Identifier: HP:0003175
Synonyms: Hypoplastic ischial bones; Hypoplastic ischii; Hypoplastic ischium
Parent terms: is a Abnormal ischium morphology
Child terms with annotated genes: Hypoplastic ischiopubic ramus (1)
